Phenotype: nutrient uptake: increased rate (L-leucine)
Species: Saccharomyces cerevisiae S288C
Database: Saccharomyces Genome Database phenotype annotations
Parent terms: is a nutrient uptake: increased rate

Genes whose perturbation gives this phenotype (1):
- AUA1 (Aua1p): dominant negative, classical genetics PMID:8497191
